Organism: Homo sapiens
Source: ChEA3 tissue library, heart
Content: genes co-expressed with the factor in samples of this tissue

Co-expressed genes (300):
DUSP2, EGR1, NR4A3, FOSB, EGR2, OTUD1, NR4A1, DNAJB1, HSPA1B, NR4A2, ZNF331, RP11-5P18.10, PPP1R15A, ZFP36, SELE, ZG16, CSRNP1, BCAS2, ASTL, HSPA1A, HSPH1, BAG3, RNF122, DUSP8, HSP90AA1,
JUN, FOS, RND1, CD83, FUT1, OTUD7A, ILKAP, KLF10, GCH1, RGS16, SECTM1, MCL1, NFIL3, MAFF, CXCL2, DNAJA4, GEM, TRIM74, GPR3, BHLHE40, CXCL3, RET, ABRA, LAG3, ADCYAP1R1,
PELI1, DHRS12, HSPA6, ZFAND2A, NFKBIA, SLC19A2, RPS15AP16, CHMP4BP1, TRIB1, HBEGF, AOC2, USP36, ARC, KLF6, CH507-42P11.8, SOCS3, SNHG28, CLK1, EIF1, CHORDC1, LINC02572, JUNB, BATF3, IRF7, TP53TG5,
BNIPL, DUSP1, JUND, CXCL10, FOSL2, TMC4, SERTAD1, JMJD6, KLF4, DAZAP1, CCDC9, IER2, N4BP2L1, RP11-383F6.1, ITPRIP, CA8, BCL3, CGAS, CREB5, PIGA, SCML1, SOX7, TSPYL2, TRIP10, GIPC2,
ARPC5L, MTRR, TRIM63, LRP5L, SLC15A3, CEACAM19, RFX1, GADD45G, FAM43A, CLASRP, CCL8, BEST1, SERPINB1, HSPD1, CX3CL1, BICRA, HADHAP1, TCIM, RAP1A, MAGOH, SLC17A7, RBM17, ADH7, AKAP8, MRPS15,
SH2D2A, C8G, SIRT4, CRHR2, HSPE1, C11orf96, GADD45B, SLC25A3, MAPKAPK2, ARMCX1, CCN1, RAB3IL1, ELL, CCL2, AC055733.1, IRF1, MARK2, BIRC3, UBC, GIMAP5, NFKB2, ARHGAP9, CTD-2521M24.13, IMP4, IL6R,
KDM6B, SLC25A33, GFRA3, PARD6A, KLK14, ZHX1-C8orf76, ROBO3, ANGPTL5, UQCR10, RNFT1, SIK1, TIPARP, BAIAP2, HDDC2, VIP, AIMP1, NCAPH2, NRARP, GKAP1, DNAJB6, MTIF3, NDUFA3, TAMALIN, PKN3, KIF17,
WDR4, C2CD4B, CD180, ZBTB17, PPAN, CH25H, SBNO2, IER5, RNF130, COX7A2, ACADVL, SLC37A1, MRPL47, RP11-309L24.4, POU6F1, RASGRP4, ZFP36L2, NOP10, ZNF34, PITPNC1, UQCRC1, USP2, ZFAND5, BCCIP, NFKB1,
KBTBD8, UBE2M, DTX1, PLA2G4B, TENT5A, ETS2, BOLA3, CCDC61, FBRSL1, TIMM44, THBD, PLSCR1, UBE2B, STOML2, MAT2B, CEBPB, ITM2A, ADAMTS4, UBE2O, PTGS2, GPR4, FAM149A, VWA3A, COX7A1, ACTR5,
STOM, THUMPD2, CRACDL, SHANK3, ETFDH, UBE2F, IL34, BTG2, SDC4, RASIP1, AURKC, SPMIP6, PPRC1, WHAMM, RALGDS, ACTN2, CSF3, JAML, ABI3, SGF29, RHOB, IL15RA, INTS9, NOP16, NOC4L,
NDRG1, XIRP1, FGD3, WIF1, PIM3, CCDC47, SELENOK, CACYBP, CHRAC1, RASGRP2, TIMM50, PSMB7, GATA2, IL36R, CCDC167, RRAD, HCST, RBM34, RASSF1, DGKD, RP11-793H13.10, ADA, BST2, MTMR14, ADGRG1,
DPEP2, PQBP1, DNAJB4, PMF1-BGLAP, MRPS22, SOCS1, MRPL39, TMEM39B, TAC1, NOS3, PSME1, FFAR3, NFKBIZ, DLL1, C11orf52, ANKRD37, SUPV3L1, YBX3, HTRA2, RGL3, CLEC1A, MRPL53, CALCA, IL15, IFRD2

Transcription factor: ATF3 (activating transcription factor 3)
